Relations of Homo sapiens TYW1 in curated interaction databases, through Pathway Commons

TYW1 interacts with ACVR1C (BioGRID) [PMID 33961781]; ADAM33 (IntAct/BioGRID) [PMID 28514442]; AMHR2 (BioGRID) [PMID 33961781]; ATP2A1 (BioGRID) [PMID 34079125]; ATP6V0A2 (IntAct/BioGRID) [PMID 28514442]; BCAP31 (BioGRID) [PMID 34079125]; BTN2A1 (IntAct/BioGRID) [PMID 26186194, 28514442, 33961781]; BTNL3 (BioGRID) [PMID 33961781]; C3orf52 (BioGRID) [PMID 33961781]; CCDC107 (BioGRID) [PMID 33961781]; CCDC47 (BioGRID) [PMID 35271311]; CD53 (BioGRID) [PMID 33961781]; CD7 (BioGRID) [PMID 33961781]; CDC42 (BioGRID) [PMID 31871319]; CEACAM8 (BioGRID) [PMID 33961781]; CEP20 (BioGRID) [PMID 33961781]; CHRND (IntAct/BioGRID) [PMID 28514442]; CIAO1 (BioGRID) [PMID 23891004]; CIAO2A (BioGRID) [PMID 33961781]; CIAO2B (IntAct/BioGRID) [PMID 23891004, 28178521]; CIB2 (BioGRID) [PMID 33961781]; CKAP4 (BioGRID) [PMID 34079125]; CYP19A1 (BioGRID) [PMID 33961781]; DERL1 (BioGRID) [PMID 34079125]; DLK2 (IntAct/BioGRID) [PMID 28514442, 33961781].
TYW1 interacts with DNAJC1 (BioGRID) [PMID 33957083]; EDAR (BioGRID) [PMID 33961781]; ELAVL1 (BioGRID) [PMID 19322201]; EMD (BioGRID) [PMID 34079125]; ENTREP1 (IntAct/BioGRID) [PMID 26186194, 28514442]; EVA1B (BioGRID) [PMID 33961781]; EVA1C (IntAct/BioGRID) [PMID 26186194, 28514442, 33961781]; F2RL1 (BioGRID) [PMID 33961781]; FAS (BioGRID) [PMID 34917906]; FAXC (BioGRID) [PMID 33961781]; GDPD5 (IntAct/BioGRID) [PMID 28514442, 33961781]; GPR156 (IntAct/BioGRID) [PMID 28514442, 33961781]; GPR182 (BioGRID) [PMID 33961781]; HS1BP3 (BioGRID) [PMID 33961781]; HSD17B11 (BioGRID) [PMID 34079125]; IL17RA (BioGRID) [PMID 33961781]; IL17RB (IntAct/BioGRID) [PMID 28514442, 33961781]; IL17RC (IntAct/BioGRID) [PMID 28514442, 33961781]; IL22RA1 (BioGRID) [PMID 33961781]; INSRR (BioGRID) [PMID 33961781]; KCNC4 (IntAct/BioGRID) [PMID 28514442, 33961781]; KCNMB3 (BioGRID) [PMID 33961781]; KCNS3 (IntAct/BioGRID) [PMID 28514442, 33961781]; KLHL40 (IntAct/BioGRID) [PMID 28514442, 33961781]; LGR4 (BioGRID) [PMID 33961781].
TYW1 interacts with LNPK (BioGRID) [PMID 34079125]; LRP3 (BioGRID) [PMID 33961781]; LRRC59 (BioGRID) [PMID 34079125]; LRRTM1 (IntAct/BioGRID) [PMID 28514442, 33961781]; LRRTM2 (BioGRID) [PMID 26186194]; LYN (BioGRID) [PMID 23503679]; MAGEA9 (BioGRID) [PMID 33961781]; MAGEA9B (BioGRID) [PMID 33961781]; MMS19 (IntAct/BioGRID) [PMID 22678361, 22678362, 28178521]; MPL (BioGRID) [PMID 33961781]; MPPED1 (BioGRID) [PMID 33961781]; NMUR2 (IntAct/BioGRID) [PMID 28514442, 33961781]; OR1M1 (BioGRID) [PMID 33961781]; OTULINL (BioGRID) [PMID 31056421]; PANX1 (BioGRID) [PMID 34079125]; PCDHA3 (IntAct/BioGRID) [PMID 28514442, 33961781]; PCDHAC1 (IntAct/BioGRID) [PMID 28514442]; PCDHB3 (BioGRID) [PMID 33961781]; PCDHGA5 (IntAct/BioGRID) [PMID 28514442]; PCDHGB4 (IntAct/BioGRID) [PMID 28514442, 33961781]; PCDHGB5 (BioGRID) [PMID 33961781]; PCDHGC4 (BioGRID) [PMID 33961781]; PDGFRB (IntAct/BioGRID) [PMID 28514442]; PIGH (BioGRID) [PMID 33961781]; PMEL (IntAct/BioGRID) [PMID 28514442].
TYW1 interacts with PPP4R1L (BioGRID) [PMID 33961781]; RAB7A (BioGRID) [PMID 34432599]; RAC2 (BioGRID) [PMID 31871319]; RGS20 (IntAct/BioGRID) [PMID 28514442, 33961781]; RHOA (BioGRID) [PMID 31871319]; RHOG (BioGRID) [PMID 31871319]; RNF170 (IntAct/BioGRID) [PMID 28514442, 33961781]; RPN1 (BioGRID) [PMID 34079125]; RPN2 (BioGRID) [PMID 34079125]; RXFP1 (BioGRID) [PMID 33961781]; SCAP (BioGRID) [PMID 33961781]; SEC61B (BioGRID) [PMID 34079125]; SEC62 (BioGRID) [PMID 34079125]; SHISAL1 (BioGRID) [PMID 33961781]; SPINT2 (IntAct/BioGRID) [PMID 26186194, 28514442, 33961781]; SSR1 (BioGRID) [PMID 34079125]; ST7 (BioGRID) [PMID 29395067]; STIM1 (BioGRID) [PMID 34079125]; SYNE3 (BioGRID) [PMID 34079125]; TGOLN2 (BioGRID) [PMID 35696571]; TLCD3A (BioGRID) [PMID 33961781]; TMEM106A (BioGRID) [PMID 33961781]; TMEM268 (BioGRID) [PMID 33961781]; TMEM59 (BioGRID) [PMID 26186194]; TMEM9B (BioGRID) [PMID 33961781].
TYW1 interacts with TMPO (BioGRID) [PMID 34079125]; TMPRSS3 (IntAct/BioGRID) [PMID 28514442]; TMT1A (BioGRID) [PMID 34079125]; TSPAN15 (BioGRID) [PMID 33961781]; TSPAN17 (IntAct/BioGRID) [PMID 26186194, 28514442, 33961781]; UMODL1 (BioGRID) [PMID 33961781]; ZDHHC12 (BioGRID) [PMID 33961781]; ZNRF4 (IntAct/BioGRID) [PMID 28514442, 33961781].